Organism: Homo sapiens
Source: Enrichr library Rare Diseases GeneRIF ARCHS4 Predictions
Set type: genes associated with a disease
Resource: https://www.ncbi.nlm.nih.gov/gene/about-generif

Genes (200):
GRAMD1A, SRC, IL1A, WI2-1896O14.1, MAP2K3, C1QA, SPSB1, TNFSF9, LILRB2, IRAK2, EHD1, OSGIN1, KCNN4, MAPKAPK2, LDHD, NRAP, PACSIN3, FXYD1, INSIG1, CLCF1, SOCS3, ARHGAP31, MMP19, MSC, PSAP,
PLAUR, IL27, CTSD, SEMA6B, ABCD1, ACOD1, TICAM1, SERPINB2, IL1B, PTGS2, CCR5, SLC43A2, CDKN1A, ACO2, SDF4, G0S2, PGM1, EMILIN2, SHISA4, SLC2A6, TRIP10, TCAP, SPHK1, CCL3, ADORA2A,
IL6, NUCB1, CHMP4B, CCRL2, CD81, CH507-9B2.1, RELB, OPTN, EPOP, USP12, TMBIM1, NIPAL4, DHRS7C, RASL11A, SQOR, C2, NFE2L1, DRAM1, FOLR2, PXDC1, DCAF6, COXFA4L3, REM1, CREG1, SNTA1,
CXCL2, MB, SOCS1, PTPN1, CXCL8, IL1RN, CD68, LILRB4, CXCL3, IL10, TRAF1, LGMN, ICAM1, TPRA1, CYP27B1, GPR132, CSF3, NFKB2, PGAM2, CTSL, FLVCR2, LAMP1, LDB3, PDE4A, RILP,
MOB3C, PPIF, METRNL, SOD2, TNNC1, ATF3, SLAMF7, MAFG, NFKBIE, RAB7B, PERM1, TMEM51, ACTN2, STAB1, CTSZ, LILRB5, B4GALT5, FCGRT, FTL, ACSL1, PDE4DIP, FHL1, CCL2, OGFR, TNIP3,
ACP2, NINJ1, MMP14, CTSB, SLC43A3, TMEM63B, CD274, ATP13A3, FNIP2, PIM3, ACADVL, NR1H3, GSN, BATF2, SIRPA, CD163, GPR84, GRN, TRIM54, OASL, AMPD3, DUSP5, ZC3H12A, KIF1C, CD40,
ARHGEF11, CCL3L3, MAN2B1, FTH1, TNFAIP2, STBD1, OGDH, COX6A2, DHX58, PFKFB3, NFKB1, BCL3, FITM1, CORO6, TNIP1, CXCL1, IL15RA, NEURL3, IER3, SYNPO, C1QC, TOM1, FFAR3, LACTB, ABTB2,
MAP7D1, SCN1B, MYOM2, TNF, ARHGEF10L, GAA, TP53INP2, PDGFB, KMO, CLEC5A, GRINA, ALDH4A1, RRAD, RNF19B, SIGLEC1, ARL8A, PLEKHM2, NECTIN2, RHOQ, SLC15A3, MGAT1, SNX9, RNASE1, CEBPB, MGLL

Gene set: Asphyxia neonatorum
